Organism: Xenopus tropicalis
Source: Gene Ontology annotations
Aspect: biological process
Evidence codes: IBA biological aspect of ancestor

Genes annotated directly (1):
- nlgn3 (neuroligin 3): involved in, IBA

GO term: postsynaptic membrane assembly
The aggregation, arrangement and bonding together of a set of components to form a postsynaptic membrane, a specialized area of membrane facing the presynaptic membrane on the tip of the nerve ending and separated from it by a minute cleft (the synaptic cleft).
Identifier: GO:0097104
Synonyms: post-synaptic membrane assembly
Parent terms: is a postsynaptic membrane organization; is a membrane assembly; part of postsynapse assembly
